Organism: Mus musculus
Source: singleCellBase
Tissue: Sinus node

Markers, PMID 31253831 (1):
Zfp804b Sh3gl2 Meg3 Ano1 Sntg1 Nlgn1

Cell type: Neural cells, Sinus node
Subtypes: Neurons
Papers: Quantitative proteomics and single-nucleus transcriptomics of the sinus node elucidates the foundation of cardiac pacemaking
